GO term: cardiac epithelial to mesenchymal transition
Species: Mus musculus
Database: Gene Ontology annotations
Description: A transition where a cardiac epithelial cell loses apical/basolateral polarity, severs intercellular adhesive junctions, degrades basement membrane components and becomes a migratory mesenchymal cell.
Identifier: GO:0060317
Synonyms: heart epithelial to mesenchymal transition
Parent terms: is a epithelial to mesenchymal transition; part of heart morphogenesis
Child terms with annotated genes: epithelial to mesenchymal transition involved in endocardial cushion formation (12); epithelial to mesenchymal transition involved in cardiac fibroblast development (2); endocardial cushion to mesenchymal transition (4)
Aspect: biological process
Evidence codes: IEA electronic annotation; IGI genetic interaction; IMP mutant phenotype; ISO sequence orthology; ISS sequence or structural similarity

Genes annotated directly (14):
- Rtn4 (reticulon 4): acts upstream of or within, IMP PMID:19156209
- Tgfbr3 (transforming growth factor, beta receptor III): involved in, ISO
- Wnt2 (WNT family member 2): acts upstream of or within, IMP (occurs in atrioventricular canal) PMID:20159597
- Notch1 (notch 1): involved in, IMP PMID:17303760
- Heyl (hairy/enhancer-of-split related with YRPW motif-like): involved in, IGI with UniProtKB:Q9WV93 PMID:17303760; IEA
- Tgfb2 (transforming growth factor, beta 2): involved in, ISS; IEA; ISO
- Adam15 (ADAM metallopeptidase domain 15): acts upstream of or within, IMP PMID:19156209
- Wnt16 (WNT family member 16): acts upstream of or within, IMP PMID:19156209
- Tgfbr1 (transforming growth factor, beta receptor I): involved in, ISS
- Olfm1 (olfactomedin 1): involved in, ISS
- Hey1 (hairy/enhancer-of-split related with YRPW motif 1): involved in, IGI with Heyl PMID:17303760; IEA
- Hey2 (hairy/enhancer-of-split related with YRPW motif 2): involved in, IMP PMID:17303760; IEA
- Bmp2 (bone morphogenetic protein 2): involved in, IEA; ISO
- Tbx3 (T-box 3): involved in, IEA; ISO

Further genes annotated to more specific terms (13):
Pdcd4, Msx2, Tmem100, Snai2, Fgf8, Spry1, Has2, Efna1, Msx1, Rbpj, Eng, Smad4, Snai1
